GO term: gliogenesis
Species: Rattus norvegicus
Database: Gene Ontology annotations
Description: The process that results in the generation of glial cells. This includes the production of glial progenitors and their differentiation into mature glia.
Identifier: GO:0042063
Synonyms: glial cell generation
Parent terms: is a neurogenesis
Child terms with annotated genes: glial cell migration (53); glial cell differentiation (260); glial cell proliferation (29); glial cell growth (1); oligodendrocyte progenitor proliferation (2)
Aspect: biological process
Further genes annotated only to more specific terms: 312
Evidence codes: IBA biological aspect of ancestor; IEA electronic annotation; IEP expression pattern; ISO sequence orthology; ISS sequence or structural similarity; NAS non-traceable author statement

Genes annotated directly (10):
- Gcm1 (glial cells missing transcription factor 1): involved in, IBA
- Pax3 (paired box 3): involved in, NAS PMID:9412504
- Cdk6 (cyclin-dependent kinase 6): involved in, IEA; ISO
- Bcan (brevican): involved in, IEP PMID:7869103; IEA
- Anxa1 (annexin A1): involved in, IEP PMID:9263577
- Gcm2 (glial cells missing transcription factor 2): involved in, IBA
- Ndufs2 (NADH:ubiquinone oxidoreductase core subunit S2): involved in, ISS; IEA; ISO
- Mettl3 (methyltransferase 3, N6-adenosine-methyltransferase complex catalytic subunit): involved in, ISO
- Nfix (nuclear factor I X): involved in, ISO
- Mettl14 (methyltransferase 14, N6-adenosine-methyltransferase non-catalytic subunit): involved in, IEA; ISO

Genes annotated directly: acts upstream of or within, ISO (4):
Lgi4, Adam22, Pmp22, Mfsd8
